Organism: Homo sapiens
Source: Harmonizome dataset HPO Gene-Disease Associations
Set type: phenotype
Association: gene-phenotype associations by mapping disease genes to disease phenotypes
Measurement: association by data aggregation

Genes (7):
PTCH2, SUFU, PTCH1, OCRL, APC, HSPG2, OFD1

Set: odontogenic neoplasm
Neoplasm involving odontogenic cells, an odontogenic tumor. (Human Phenotype Ontology, HP_0100612)
Link: http://compbio.charite.de/hpoweb/showterm?id=HP:0100612
